Organism: Homo sapiens
Source: ChEA3 tissue library, muscle
Content: genes co-expressed with the factor in samples of this tissue

Co-expressed genes (299):
ZC3HAV1, TRIM22, TLR3, SP140L, SP110, RGS17, ZNFX1, EIF2AK2, IFI44, PHF11, MLKL, IFI16, CASP8, APOBEC3G, DTX3L, SAMD9L, TRIM34, HYCC1, TAP2, CASP4, CD68, DDX60L, IFIT5, APOL6, DOCK10,
PARP14, MX2, GBP1, TRIM21, GBP3, PLSCR1, SHFL, FAM169BP, B2M, TRIM38, DHX58, TFPI, CGAS, PARP9, IFI35, SLFN12, PARP12, DDX60, BTN3A3, AC097711.1, MCFD2, IFI44L, RP11-383F6.1, CARD6, MR1,
HERC6, TDRD7, HERC5, GBP5, TRIM5, PANK2, XAF1, FAS, BLZF1, ISG20, SOAT1, IFIH1, SAMD9, RAB27B, PSMB9, TMOD3, OAS2, HFE, STAMBPL1, HERC4, TRIM4, TRABD2A, APOL2, NT5E, ANKRD42,
ISG15, ANKIB1, RPS6KC1, FGF5, TRIM14, EPSTI1, TAOK3, IFIT3, RP3-399J4.4, IRF9, SLC41A2, RTP4, UBE2L6, RIGI, STAT1, CLCA3P, DPYD, IL7R, SAR1A, PSMB8, UTP25, CCL5, OAS1, GMFB, CHEK2,
IFI6, SLFN5, TUT7, WASHC4, STK17A, MX1, SLC15A3, RNASEL, NBN, RP11-717K11.2, RNF213, ZPLD1, NAV3, PNPT1, IFIT1, CDC27, CEP162, PSORS1C1, DMRTC2, TMX1, BIRC3, IRAK4, TEX10, BEND6, OAS3,
CALHM5, PLA2R1, TAF2, THEMIS2, IFIT2, SLC35A5, QTRT2, TCP11L1, HIF1A, AC009950.1, GALNT4, DPP4, IQGAP1, APOL1, TTC39B, HRH1, TBK1, FKBP15, SCARB2, BICC1, NCOA7, TAP1, WTAP, RPGRIP1L, PTPN2,
BRCA2, CTSL, NOC3L, AKAP10, TMSB10, UAP1, DNAJC10, TMEM171, SLC38A6, TTPAL, NOL8, OASL, BTN3A2, DUXAP9, HNRNPA1P54, SLC25A43, PI4K2B, PDS5A, RPLP0P2, UBA6, ZDHHC4P1, HNRNPLP1, ARL14EPL, TRAF3IP2, ZNF470,
SCN2A, CNTLN, BMAL2, ZHX1, UGCG, DCLRE1C, PLAAT2, ZBP1, ALPK1, HDX, TIPE3, HPSE, GNAI3, ZFP28, TTC17, BCL10, CD47, CFAP97, ZNF621, CCNYL2, INTS6, UHRF2, PARP4, FBXL2, GBP2,
SCLT1, ARHGAP18, RAP1B, ZNF229, CLMP, STEAP1B, IFI30, UBA7, TMEM165, SYT11, POLK, PPEF1, WDR3, PRKAA1, RP11-72M10.4, SLC30A4, LRAT, CAPG, RAB8B, TLR6, USP18, DOCK7, CD44, RBM45, VEGFC,
RP2, ZNF215, VPS4B, UTP23, ZMPSTE24, SLC6A15, RASA2, CD5L, SNX14, SPART, SLC35G2, NBPF10, FAM111A, MOSPD2, POLR3G, CRACR2A, STAT2, FCF1, FMN1, PCSK1, ANXA1, MIER1, TP53RK, KCNJ15, PCDH15,
STK4, FAM120C, SNIP1, ANKRD26P1, ZNF829, AIM2, UGGT2, SMIM14, GCC2, AHR, ATR, SLC33A1, SEH1L, LEKR1, DRC9, PID1, GON4L, NEDD9, TNFAIP8, ADAR, DDX55, BCLAF1P1, ZNF365, NMI, CATSPERT,
KCTD18, MILR1, DDX10, ZNF284, VDAC1P8, SLC9B2, RP11-686D22.3, AC010091.1, SLFN11, ACSL4, SMC6, TVP23B, MTAP, DPPA4, LRRC8D, WDR5B, PARP8, IL12A, OVCH1, RUFY2, AGBL2, FGF2, CNIH3, AP3B1

Transcription factor: SP100 (SP100 nuclear body protein)
